# autosomal dominant nonsyndromic deafness 33

Organism: Homo sapiens
Source: Rat Genome Database disease ontology annotations
Evidence codes: IAGP association of genotype and phenotype

An autosomal dominant nonsyndromic deafness that has material basis in variation in the chromosome region 13q34.

Genes annotated directly (1):
- ATP11A (ATPase phospholipid transporting 11A): IAGP from ClinVar PMID:25741868

Identifier: DOID:0110562
Synonyms: autosomal dominant deafness 33; DFNA33
Parent terms: is a autosomal dominant nonsyndromic deafness
